microRNA family (representative): cel-miR-4810
Species: Caenorhabditis elegans
Database: TargetScan Worm 6.2
Method: predicted from conserved seed matches in 3' UTRs; 8mer sites are usually the strongest, then 7mer-m8 and 7mer-A1

Predicted targets with a conserved site (98):
eme-1, F08G12.5, F57G12.1, gly-9, aco-2, sem-5, stc-1, htz-1, T03G11.9, lex-1, olrn-1, nssp-24, fcp-1, ccg-1, K02E10.4, scpl-4, ari-2, ZC374.2, bbs-8, C01G6.4, cya-1, peptidase, hpk-1, hir-1, pugs-2,
nlp-24, taf-10, cep-1, hmg-1.1, C50B6.3, acs-16, clec-1, pqn-72, pqn-53, ced-4, trcs-2, esterase, unc-37, rpa-2, pkg-2, smc-4, bcas-2, unc-14, ccep-97, lips-1, W08E12.6, mnp-1, F18H3.4, cutl-12, R04F11.3,
dct-1, R03G5.7, jamp-1, gas-1, elo-3, K11G12.6, his-35, Y51H4A.25, smo-1, Y53F4B.23, cct-5, bre-3, rtfo-1, unc-23, F53B3.5, alx-1, F10E9.10, gmeb-2, scpl-3, nra-1, atad-3, vha-12, snr-2, hmr-1, penr-1,
hcf-1, dcn-1, ubc-20, M153.5, T24H10.1, rfp-1, R05F9.9, ipla-6, alfa-1, K03B4.2, ghi-1, aminotransferase, F56A11.4, parp-2, cdl-1, rab-6.2, des-2, icd-2, Y37E11AM.3, hlh-30, dnj-13, ced-3, nas-27
